Organism: Mus musculus
Source: Gene Ontology annotations
Aspect: biological process
Evidence codes: IEA electronic annotation; IMP mutant phenotype; ISO sequence orthology

Genes annotated directly (4):
- Slc18a2 (solute carrier family 18 (vesicular monoamine), member 2): involved in, ISO; IEA
- Slc22a2 (solute carrier family 22 (organic cation transporter), member 2): involved in, IEA; ISO
- Slc22a3 (solute carrier family 22 (organic cation transporter), member 3): acts upstream of or within, IMP (occurs in basophil; occurs in bone marrow) PMID:16061728 | involved in, IMP (occurs in cortex; occurs in brain) PMID:18513366; IEA; ISO
- Slc29a4 (solute carrier family 29 (nucleoside transporters), member 4): involved in, IEA; ISO

GO term: histamine uptake
The directed movement of histamine into a cell, typically presynaptic neurons or glial cells. Histamine is a physiologically active amine, found in plant and animal tissue and released from mast cells as part of an allergic reaction in humans.
Identifier: GO:0051615
Synonyms: histamine import
Parent terms: is a neurotransmitter uptake; is a histamine transport
